Organism: Homo sapiens
Source: Enrichr library Rare Diseases AutoRIF ARCHS4 Predictions
Set type: genes associated with a disease
Resource: https://amp.pharm.mssm.edu/geneshot/

Genes (200):
INF2, SBNO2, CTSD, TPCN1, ZYX, ITIH3, SLC22A31, A2M, FAM20C, TGOLN2, PLEKHO2, GAA, ARFGAP1, F2, ACP2, GNAI2, RAB20, CHST15, SURF4, HGD, CAPG, CD68, KIFC3, MAPKAPK2, PNPLA6,
TGFB1, PLEKHM2, TNS3, ALDH4A1, TYMP, IGFBP1, UGT2B10, TCIRG1, MYO9B, SERPINF2, BCL3, CYP27A1, IFI30, PROC, ITIH2, HS1BP3, MINK1, ZDHHC5, SLC39A7, RAB5C, SLC17A9, NECTIN2, FCGRT, LRP10, ABCD1,
ZSWIM8, CTSZ, NOMO2, PSAP, TMEM63B, NINJ1, APLP2, AGFG2, MST1, ERF, NAGLU, PRODH2, CEBPB, C4A, WDR81, TMBIM1, PAH, SLC4A2, MOGS, C1QA, APOC1, AMBP, ATRN, GAK, SERPINA1,
C5, USF2, TMEM214, TPD52L2, CHPF2, TNFRSF1A, SEPTIN9, CD14, TJP2, TBC1D2, SPHK1, SEMA4G, NPL, FGFR4, DUSP9, PI4K2A, LAMP1, SIRPA, POR, TFE3, APOC4-APOC2, SERPINA7, SDF4, ARHGEF10L, TMEM127,
CTSL, TF, C1RL, CTDSP1, KHNYN, APOA2, ABCC2, MERTK, TM9SF4, SLC26A1, TSPAN4, TOM1, LSS, LRP1, PPP6R2, RXRA, STK40, SLC38A10, AMDHD2, UPF1, HM13, PXDC1, CLCN7, BPIFB2, IL13RA1,
C3, FTCD, TAOK2, PC, CHMP4B, CERS2, LRP5, AHSG, C2orf72, CTSB, MST1P2, LASP1, SLC16A3, SRXN1, CLPTM1, C2, GRN, NOMO1, OGFR, GLUD1, SERPINA5, ASGR1, SMLR1, ARAP1, APOH,
PHC2, GNS, SERPIND1, MAP3K11, PLXND1, FTL, SLC15A3, VASP, SRC, HEXB, MAN2B1, RAB35, RRBP1, F7, PCYT2, APOM, SNTB1, SLC12A4, IGF2R, MVP, F11, SLC39A14, PACSIN2, COL27A1, DNM2,
NR1H3, ALB, SQSTM1, GPC3, NOP9, ACIN1, ASGR2, GM2A, ARHGEF11, TBC1D2B, PILRA, FGL1, F5, AGT, MGAT1, HNMT, CTSA, ACSL4, P4HB, FURIN, NUCB1, PGAP6, ACP5, ISY1-RAB43, GRINA

Gene list: Sea-Blue histiocytosis
